Gene set: PTGS1
Species: Homo sapiens
Database: Harmonizome dataset Pathway Commons Protein-Protein Interactions
Description: prostaglandin-endoperoxide synthase 1 (prostaglandin G/H synthase and cyclooxygenase). This is one of two genes encoding similar enzymes that catalyze the conversion of arachinodate to prostaglandin. The encoded protein regulates angiogenesis in endothelial cells, and is inhibited by nonsteroidal anti-inflammatory drugs such as aspirin. Based on its ability to function as both a cyclooxygenase and as a peroxidase, the encoded protein has been identified as a moonlighting protein. The protein may promote cell proliferation during tumor progression. Alternative splicing results in multiple transcript variants. [provided by RefSeq, Jan 2014] (NCBI Entrez Gene Database, 5742)
Link: http://www.ncbi.nlm.nih.gov/gene/5742
Set type: interacting protein
Association: protein-protein associations from low-throughput or high-throughput protein-protein interaction data
Measurement: association by data aggregation

Genes (7):
- PTGS2 (prostaglandin-endoperoxide synthase 2)
- CAV2 (caveolin 2)
- PTGIS (prostaglandin I2 synthase)
- FBXO6 (F-box protein 6)
- CAV1 (caveolin 1)
- NUCLEOLIN (nucleolin multifunctional protein)
- NUCB1 (nucleobindin 1)
